Organism: Homo sapiens
Source: DSigDB
Evidence: ChEMBL activity

Targets (1):
- MTOR (mechanistic target of rapamycin kinase): Potency 26.1 nM; Potency 8.3 nM; Potency 3.7 nM

Compound: thapsigargin
